Set: RGS14
Species: Homo sapiens
Database: Harmonizome dataset Pathway Commons Protein-Protein Interactions
Description: regulator of G-protein signaling 14. This gene encodes a member of the regulator of G-protein signaling family. This protein contains one RGS domain, two Raf-like Ras-binding domains (RBDs), and one GoLoco domain. The protein attenuates the signaling activity of G-proteins by binding, through its GoLoco domain, to specific types of activated, GTP-bound G alpha subunits. Acting as a GTPase activating protein (GAP), the protein increases the rate of conversion of the GTP to GDP. This hydrolysis allows the G alpha subunits to bind G beta/gamma subunit heterodimers, forming inactive G-protein heterotrimers, thereby terminating the signal. Alternate transcriptional splice variants of this gene have been observed but have not been thoroughly characterized. [provided by RefSeq, Jul 2008] (NCBI Entrez Gene Database, 10636)
Link: http://www.ncbi.nlm.nih.gov/gene/10636
Set type: interacting protein
Association: protein-protein associations from low-throughput or high-throughput protein-protein interaction data
Measurement: association by data aggregation

Genes (22):
GNA11, TRAF2, RAP2A, POT1, NFKB1, GNAO1, HRAS, GNA15, GNAI1, RAP1A, TINF2, WAS, RND1, RND3, GNAQ, XPO1, GNAI3, RND2, GNA14, PRKACA, GNAI2, APP
